Organism: Bos taurus
Source: Gene Ontology annotations
Aspect: biological process
Evidence codes: IEA electronic annotation; ISS sequence or structural similarity

Genes annotated directly (1):
- TGM2 (transglutaminase 2): involved in, IEA; ISS

Further genes annotated to more specific terms (1):
- C3 (complement C3)

GO term: regulation of apoptotic cell clearance
Any process that modulates the frequency, rate or extent of apoptotic cell clearance.
Identifier: GO:2000425
Synonyms: regulation of apoptotic cell removal; regulation of efferocytosis; regulation of programmed cell clearance
Parent terms: is a regulation of phagocytosis
Regulates: regulates apoptotic cell clearance
Child terms with annotated genes: positive regulation of apoptotic cell clearance (1)
